Organism: Homo sapiens
Source: Harmonizome dataset GAD Gene-Disease Associations
Set type: disease
Association: gene-disease associations curated from genetic association studies
Measurement: genetic association by data aggregation from genome-wide association and other genetic association studies

Genes (54):
- ABCG1 (ATP binding cassette subfamily G member 1)
- ADH1A (alcohol dehydrogenase 1A (class I), alpha polypeptide)
- ALDH2 (aldehyde dehydrogenase 2 family member)
- ANKK1 (ankyrin repeat and kinase domain containing 1)
- AR (androgen receptor)
- ARPIN (actin related protein 2/3 complex inhibitor)
- BDNF (brain derived neurotrophic factor)
- CCK (cholecystokinin)
- CCKAR (cholecystokinin A receptor)
- CDH13 (cadherin 13)
- CDH23 (cadherin related 23)
- CHRNA7 (cholinergic receptor nicotinic alpha 7 subunit)
- CLOCK (clock circadian regulator)
- CNTNAP2 (contactin associated protein 2)
- COMT (catechol-O-methyltransferase)
- CRP (C-reactive protein)
- CYP17A1 (cytochrome P450 family 17 subfamily A member 1)
- CYP2A6 (cytochrome P450 family 2 subfamily A member 6)
- CYP2D6 (cytochrome P450 family 2 subfamily D member 6 (gene/pseudogene))
- CYP2E1 (cytochrome P450 family 2 subfamily E member 1)
- DBH (dopamine beta-hydroxylase)
- DDC (dopa decarboxylase)
- DENND1A (DENN domain containing 1A)
- DRD2 (dopamine receptor D2)
- DRD3 (dopamine receptor D3)
- DRD4 (dopamine receptor D4)
- DRD5 (dopamine receptor D5)
- DTNBP1 (dystrobrevin binding protein 1)
- ELMOD1 (ELMO domain containing 1)
- FUNDC1 (FUN14 domain containing 1)
- GABRB3 (gamma-aminobutyric acid type A receptor subunit beta3)
- GRIK3 (glutamate ionotropic receptor kainate type subunit 3)
- GRM7 (glutamate metabotropic receptor 7)
- HTR1A (5-hydroxytryptamine receptor 1A)
- HTR1B (5-hydroxytryptamine receptor 1B)
- HTR1D (5-hydroxytryptamine receptor 1D)
- HTR2A (5-hydroxytryptamine receptor 2A)
- HTR2C (5-hydroxytryptamine receptor 2C)
- HTR3A (5-hydroxytryptamine receptor 3A)
- ITK (IL2 inducible T cell kinase)
- KATNAL2 (katanin catalytic subunit A1 like 2)
- MAOA (monoamine oxidase A)
- MAOB (monoamine oxidase B)
- NGF (nerve growth factor)
- RXRG (retinoid X receptor gamma)
- SCN9A (sodium voltage-gated channel alpha subunit 9)
- SLC6A3 (solute carrier family 6 member 3)
- SLC6A4 (solute carrier family 6 member 4)
- SNAP25 (synaptosome associated protein 25)
- SPTLC3 (serine palmitoyltransferase long chain base subunit 3)
- TAAR9 (trace amine associated receptor 9)
- TH (tyrosine hydroxylase)
- TPH1 (tryptophan hydroxylase 1)
- TPH2 (tryptophan hydroxylase 2)

Gene list: personality
Behavior-response patterns that characterize the individual. (Experimental Factor Ontology, EFO_0003947)
